Gene list: MAST4-IT1
Species: Homo sapiens
Database: Enrichr library lncHUB lncRNA Co-Expression
Set type: genes whose expression correlates most with the named gene across public RNA-seq samples
Resource: https://amp.pharm.mssm.edu/lnchub/

Genes (100):
- ADAM20 (ADAM metallopeptidase domain 20)
- AFF4 (ALF transcription elongation factor 4)
- AGO3 (argonaute RISC catalytic component 3)
- ANKAR (ankyrin and armadillo repeat containing)
- ANKRD30A (ankyrin repeat domain 30A)
- ANKRD36 (ankyrin repeat domain 36)
- ANKRD36B (ankyrin repeat domain 36B)
- ANKRD61 (ankyrin repeat domain 61)
- ATOSA (atos homolog A)
- ATXN1 (ataxin 1)
- BDP1 (BDP1 general transcription factor IIIB subunit)
- BLTP1 (bridge-like lipid transfer protein family member 1)
- BRWD1 (bromodomain and WD repeat domain containing 1)
- C11orf65 (chromosome 11 open reading frame 65)
- CC2D2B (coiled-coil and C2 domain containing 2B)
- CCDC7 (coiled-coil domain containing 7)
- CLHC1 (clathrin heavy chain linker domain containing 1)
- CPLANE1 (ciliogenesis and planar polarity effector complex subunit 1)
- DNAH11 (dynein axonemal heavy chain 11)
- DNAH14 (dynein axonemal heavy chain 14)
- GARIN6 (golgi associated RAB2 interactor family member 6)
- GCNT7 (glucosaminyl (N-acetyl) transferase family member 7)
- GDAP2 (ganglioside induced differentiation associated protein 2)
- GNRHR (gonadotropin releasing hormone receptor)
- GPR52 (G protein-coupled receptor 52)
- HAPSTR1 (HUWE1 associated protein modifying stress responses)
- IL5 (interleukin 5)
- INO80D (INO80 complex subunit D)
- IQCJ (IQ motif containing J)
- KIAA0825 (KIAA0825)
- KMT2C (lysine methyltransferase 2C)
- KRABD5 (KRAB domain containing 5)
- LNPEP (leucyl and cystinyl aminopeptidase)
- LRP1B (LDL receptor related protein 1B)
- MAK (male germ cell associated kinase)
- MAP3K2 (mitogen-activated protein kinase kinase kinase 2)
- MBD5 (methyl-CpG binding domain protein 5)
- MON2 (MON2 regulator of endosome-to-Golgi trafficking)
- MUC19 (mucin 19, oligomeric (gene/pseudogene))
- N4BP2L2 (NEDD4 binding protein 2 like 2)
- NOTCH2NLA (notch 2 N-terminal like A)
- OCLM
- OR13G1 (olfactory receptor family 13 subfamily G member 1)
- OR14A2 (olfactory receptor family 14 subfamily A member 2)
- OR14K1 (olfactory receptor family 14 subfamily K member 1)
- OR1L6 (olfactory receptor family 1 subfamily L member 6)
- PBOV1 (prostate and breast cancer overexpressed 1)
- PHC3 (polyhomeotic homolog 3)
- POU5F2 (POU domain class 5, transcription factor 2)
- PRSS37 (serine protease 37)
- PURA (purine rich element binding protein A)
- RALGAPA1 (Ral GTPase activating protein catalytic subunit alpha 1)
- RBM12B (RNA binding motif protein 12B)
- RC3H1 (ring finger and CCCH-type domains 1)
- RO60 (Ro60, Y RNA binding protein)
- SHPRH (SNF2 histone linker PHD RING helicase)
- SLC4A7 (solute carrier family 4 member 7)
- SLC9C1 (solute carrier family 9 member C1)
- SNX13 (sorting nexin 13)
- SPDYE1 (speedy/RINGO cell cycle regulator family member E1)
- SPDYE5 (speedy/RINGO cell cycle regulator family member E5)
- SREK1 (splicing regulatory glutamic acid and lysine rich protein 1)
- STH (saitohin)
- TAS2R13 (taste 2 receptor member 13)
- TAS2R19 (taste 2 receptor member 19)
- TAS2R20 (taste 2 receptor member 20)
- TAS2R3 (taste 2 receptor member 3)
- TAS2R30 (taste 2 receptor member 30)
- TAS2R31 (taste 2 receptor member 31)
- TAS2R4 (taste 2 receptor member 4)
- TAS2R46 (taste 2 receptor member 46)
- TAS2R50 (taste 2 receptor member 50)
- TMEM161B (transmembrane protein 161B)
- TTC6 (tetratricopeptide repeat domain 6)
- TVP23C (trans-golgi network vesicle protein 23 homolog C)
- TYW5 (tRNA-yW synthesizing protein 5)
- UBN2 (ubinuclein 2)
- USP45 (ubiquitin specific peptidase 45)
- VMP1 (vacuole membrane protein 1)
- VPS13B (vacuolar protein sorting 13 homolog B)
- VPS13C (vacuolar protein sorting 13 homolog C)
- WDR74 (WD repeat domain 74)
- WFDC13 (WAP four-disulfide core domain 13)
- ZBED6 (zinc finger BED-type containing 6)
- ZBTB20 (zinc finger and BTB domain containing 20)
- ZBTB37 (zinc finger and BTB domain containing 37)
- ZC3H11A (zinc finger CCCH-type containing 11A)
- ZDHHC21 (zDHHC palmitoyltransferase 21)
- ZNF460 (zinc finger protein 460)
- ZNF484 (zinc finger protein 484)
- ZNF493 (zinc finger protein 493)
- ZNF546 (zinc finger protein 546)
- ZNF587B (zinc finger protein 587B)
- ZNF678 (zinc finger protein 678)
- ZNF717 (zinc finger protein 717)
- ZNF780B (zinc finger protein 780B)
- ZNF790 (zinc finger protein 790)
- ZNF814 (zinc finger protein 814)
- ZNF891 (zinc finger protein 891)
- ZNF91 (zinc finger protein 91)
